SLC39A11 (Homo sapiens): relations recorded in curated interaction databases

SLC39A11 interacts with A2ML1 (IntAct/BioGRID) [PMID 28514442]; B3GNT7 (BioGRID) [PMID 33961781]; BTN3A2 (BioGRID) [PMID 33961781]; BTNL9 (BioGRID) [PMID 33961781]; C11orf87 (BioGRID) [PMID 33961781]; C3orf18 (BioGRID) [PMID 33961781]; CD274 (IntAct/BioGRID) [PMID 26186194, 28514442, 33961781]; CD33 (IntAct/BioGRID) [PMID 26186194, 28514442, 33961781]; CD40 (BioGRID) [PMID 33961781]; CD83 (BioGRID) [PMID 33961781]; CLEC2D (IntAct/BioGRID) [PMID 28514442, 33961781]; COMTD1 (BioGRID) [PMID 33961781]; CRLF2 (BioGRID) [PMID 33961781]; EFNB2 (BioGRID) [PMID 33961781]; EGFR (BioGRID) [PMID 23956138]; ELAVL1 (BioGRID) [PMID 19322201]; ENTPD2 (BioGRID) [PMID 33961781]; EPHA1 (IntAct/BioGRID) [PMID 28514442, 33961781]; ESR1 (IntAct/BioGRID) [PMID 31527615]; FAM174A (IntAct/BioGRID) [PMID 28514442, 33961781]; FAM241B (HPRD) [PMID 11591653]; FFAR1 (BioGRID) [PMID 33961781]; GALNT16 (IntAct/BioGRID) [PMID 28514442, 33961781]; GAPDHS (IntAct/BioGRID) [PMID 28514442, 33961781]; HAL (IntAct/BioGRID) [PMID 28514442].
SLC39A11 interacts with HNRNPH1 (BioGRID) [PMID 26760575]; IL3RA (BioGRID) [PMID 33961781]; IZUMO1 (IntAct/BioGRID) [PMID 28514442, 33961781]; LRRC4C (IntAct/BioGRID) [PMID 28514442, 33961781]; LRRN4CL (BioGRID) [PMID 33961781]; MGARP (BioGRID) [PMID 33961781]; MICA (BioGRID) [PMID 33961781]; NTRK3 (IntAct/BioGRID) [PMID 28514442, 33961781]; OPALIN (BioGRID) [PMID 33961781]; PCDHB16 (IntAct/BioGRID) [PMID 28514442]; PDCD1LG2 (BioGRID) [PMID 33961781]; PMEL (IntAct/BioGRID) [PMID 28514442]; PON2 (IntAct/BioGRID) [PMID 26186194, 28514442, 33961781]; PVRIG (IntAct/BioGRID) [PMID 26186194, 28514442, 33961781]; RAMP3 (BioGRID) [PMID 33961781]; RNF4 (BioGRID) [PMID 29180619]; SCN2B (IntAct/BioGRID) [PMID 26186194, 28514442, 33961781]; SEC62 (BioGRID) [PMID 33961781]; SIGLEC12 (IntAct/BioGRID) [PMID 28514442, 33961781]; SLAMF1 (BioGRID) [PMID 26186194, 33961781]; SPN (IntAct/BioGRID) [PMID 26186194, 28514442, 33961781]; ST3GAL1 (IntAct/BioGRID) [PMID 28514442, 33961781]; TMEFF1 (BioGRID) [PMID 26186194, 33961781]; TMEM51 (IntAct/BioGRID) [PMID 26186194, 28514442, 33961781]; TOMM70 (IntAct) [PMID 34232536].
SLC39A11 interacts with VAMP5 (BioGRID) [PMID 33961781]; VASN (IntAct/BioGRID) [PMID 28514442]; WBP1 (IntAct/BioGRID) [PMID 26186194, 28514442, 33961781].